iModulon: Sorbitol iModulon
Species: Escherichia coli K-12 MG1655
Database: iModulonDB, dataset precise1k
Regulator: SrlR and GutM and Crp and H-NS
Function: Sorbitol transport and catabolism
Category: Uncharacterized
Overlap with the known regulon: precision 100%, recall 86%
Method: independent component analysis of an RNA expression compendium
Expression variance explained: 0.27%

Member genes:
- srlA (b2702): sorbitol-specific PTS enzyme IIC2 component [Carbohydrate transport and metabolism]
- srlE (b2703): sorbitol-specific PTS enzyme IIBC1 component [Carbohydrate transport and metabolism]
- srlB (b2704): sorbitol-specific PTS enzyme IIA component [Carbohydrate transport and metabolism]
- srlD (b2705): sorbitol-6-phosphate 2-dehydrogenase [Lipid transport and metabolism]
- gutM (b2706): DNA-binding transcriptional activator GutM [Transcription]
- srlR (b2707): DNA-binding transcriptional repressor SrlR [Transcription]
